Gene set: glutathione catabolic process
Species: Homo sapiens
Database: Harmonizome dataset GO Biological Process Annotations 2023
Description: The chemical reactions and pathways resulting in the breakdown of glutathione, the tripeptide glutamylcysteinylglycine, which acts as a coenzyme for some enzymes and as an antioxidant in the protection of sulfhydryl groups in enzymes and other proteins. (Gene Ontology, GO_0006751)
Link: http://amigo.geneontology.org/amigo/term/GO_0006751
Set type: biological process
Association: gene-biological process associations from curated gene annotations
Measurement: association by literature curation

Genes (8):
- CHAC1 (ChaC glutathione specific gamma-glutamylcyclotransferase 1)
- CHAC2 (ChaC glutathione specific gamma-glutamylcyclotransferase 2)
- DPEP1 (dipeptidase 1)
- GGT1 (gamma-glutamyltransferase 1)
- GGT2P (gamma-glutamyltransferase 2, pseudogene)
- GGT3P (gamma-glutamyltransferase 3 pseudogene)
- GGT5 (gamma-glutamyltransferase 5)
- GGT7 (gamma-glutamyltransferase 7)
